Organism: Mus musculus
Source: Rat Genome Database disease ontology annotations
Evidence codes: IAGP association of genotype and phenotype; ISO sequence orthology

Genes annotated directly (31):
- Ace (angiotensin I converting enzyme): ISO from GAD PMID:15118671 | severity, ISO PMID:17379330
- Agt (angiotensinogen): ISO from GAD PMID:15118671 | severity, ISO PMID:17379330
- Arvcf (armadillo repeat gene deleted in velocardiofacial syndrome): ISO from ClinVar PMID:25741868
- Col5a1 (collagen, type V, alpha 1): ISO from ClinVar PMID:25741868
- Dchs1 (dachsous cadherin related 1): IAGP from MouseDO
- Des (desmin): ISO PMID:27464577
- Dysf (dysferlin): ISO from ClinVar PMID:11468312
- Dzip1 (DAZ interacting protein 1): IAGP from MouseDO
- Ecel1 (endothelin converting enzyme-like 1): ISO from ClinVar PMID:23236030
- Fbn1 (fibrillin 1): ISO from ClinVar PMID:10874320; ISO PMID:12918850
- Fbn2 (fibrillin 2): ISO from ClinVar PMID:28492532
- Flna (filamin, alpha): ISO PMID:24243761
- H2-M2 (histocompatibility 2, M region locus 2): ISO PMID:8894996
- H2-Q4 (histocompatibility 2, Q region locus 4): ISO PMID:8894996
- Kcne1 (potassium voltage-gated channel, Isk-related subfamily, member 1): ISO from ClinVar PMID:19716085
- Lmcd1 (LIM and cysteine-rich domains 1): ISO from CTD PMID:26301497
- Ltbp3 (latent transforming growth factor beta binding protein 3): ISO from CTD PMID:25899461
- Mecom (MDS1 and EVI1 complex locus): ISO from ClinVar PMID:25741868
- Mks1 (MKS transition zone complex subunit 1): ISO from ClinVar PMID:16415886
- Pkd1 (polycystin 1, transient receptor potential channel interacting): ISO from ClinVar PMID:25741868
- Plau (plasminogen activator, urokinase): ISO PMID:15262029
- Poc5 (POC5 centriolar protein): ISO from ClinVar PMID:25642776
- Rps6ka3 (ribosomal protein S6 kinase A3): ISO from ClinVar PMID:25741868
- Slc39a13 (solute carrier family 39 (metal ion transporter), member 13): ISO from ClinVar PMID:25741868
- Sos1 (SOS Ras/Rac guanine nucleotide exchange factor 1): ISO from ClinVar PMID:17143285
- Surf1 (surfeit gene 1): ISO from ClinVar PMID:10443880
- Tab2 (TGF-beta activated kinase 1/MAP3K7 binding protein 2): ISO from ClinVar PMID:25741868
- Tgfbr1 (transforming growth factor, beta receptor I): ISO from ClinVar PMID:10025408
- Tgfbr2 (transforming growth factor, beta receptor II): ISO from ClinVar PMID:25741868
- Tnxb (tenascin XB): ISO from ClinVar PMID:25741868
- Tshr (thyroid stimulating hormone receptor): ISO PMID:10199795

Genes annotated directly: ISO from ClinVar (5):
- Hcfc1 (host cell factor C1)
- Nsun2 (NOL1/NOP2/Sun domain family member 2)
- Slc17a5 (solute carrier family 17 (anion/sugar transporter), member 5)
- Tcf12 (transcription factor 12)
- Trps1 (transcriptional repressor GATA binding 1)

Further genes annotated to more specific terms (2):
- Sh3pxd2b (SH3 and PX domains 2B)
- Col2a1 (collagen, type II, alpha 1)

Disease: mitral valve prolapse
A mitral valve disease where one or both of the cusps of the mitral valve bulge or collapse backward in the left atrium during systole.
Identifier: DOID:988
Synonyms: Barlow's syndrome; Barlow syndrome; click murmur syndrome; click-murmur syndromes; floppy mitral valve; floppy mitral valves
Parent terms: is a mitral valve disease; is a Heart Valve Prolapse
Child terms with annotated genes: X-linked cardiac valvular dysplasia (1); Frank-Ter Haar syndrome (1); Myxomatous Mitral Valve Prolapse 2 (1); MASS Syndrome (2); Myxomatous Mitral Valve Prolapse 3 (1)
